Organism: Mus musculus
Source: Gene Ontology annotations
Aspect: biological process
Evidence codes: IBA biological aspect of ancestor; IDA direct assay; IEA electronic annotation; ISO sequence orthology; ISS sequence or structural similarity

Genes annotated directly (16):
- Ddx11 (DEAD/H box helicase 11): involved in, ISS
- Fbxw7 (F-box and WD-40 domain protein 7): involved in, ISS; ISO
- Kif22 (kinesin family member 22): involved in, ISS; IEA; ISO
- Mcmbp (minichromosome maintenance complex binding protein): involved in, ISS; IEA; ISO
- Mre11a (MRE11A homolog A, double strand break repair nuclease): involved in, IEA; ISO
- Phb2 (prohibitin 2): involved in, IEA; ISO
- Rad21 (RAD21 cohesin complex component): involved in, IEA; IBA
- Rad21l (RAD21-like (S. pombe)): involved in, IEA; IBA
- Rad51c (RAD51 paralog C): involved in, IEA
- Rec8 (REC8 meiotic recombination protein): involved in, IEA
- Smc1a (structural maintenance of chromosomes 1A): involved in, IEA; IBA; ISO
- Smc1b (structural maintenance of chromosomes 1B): acts upstream of or within, IDA PMID:11564881 | involved in, IEA; IBA
- Smc3 (structural maintenance of chromosomes 3): involved in, IEA; ISO
- Stag1 (STAG1 cohesin complex component): involved in, IBA
- Stag2 (STAG2 cohesin complex component): involved in, ISS; IBA; ISO
- Stag3 (STAG3 cohesin complex component): involved in, IBA

Further genes annotated to more specific terms (30):
- Bub1 (BUB1, mitotic checkpoint serine/threonine kinase)
- Bub1b (BUB1B, mitotic checkpoint serine/threonine kinase)
- Cdc20 (cell division cycle 20)
- Cdca5 (cell division cycle associated 5)
- Cdk11b (cyclin dependent kinase 11B)
- Chtf8 (CTF8, chromosome transmission fidelity factor 8)
- Dscc1
- Esco1
- Esco2
- Gtf2b (general transcription factor IIB)
- Haspin (histone H3 associated protein kinase)
- Hdac8 (histone deacetylase 8)
- Hormad1 (HORMA domain containing 1)
- Hormad2 (HORMA domain containing 2)
- Mau2
- Meikin (meiotic kinetochore factor)
- Naa50 (N(alpha)-acetyltransferase 50, NatE catalytic subunit)
- Nipbl (NIPBL cohesin loading factor)
- Pds5a (PDS5 cohesin associated factor A)
- Pds5b (PDS5 cohesin associated factor B)
- Pogz (pogo transposable element with ZNF domain)
- Ppp2r1a (protein phosphatase 2, regulatory subunit A, alpha)
- Ppp2r1b (protein phosphatase 2, regulatory subunit A, beta)
- Ppp2r5c (protein phosphatase 2, regulatory subunit B', gamma)
- Pttg1 (pituitary tumor-transforming gene 1)
- Rb1 (RB transcriptional corepressor 1)
- Sgo1 (shugoshin 1)
- Sgo2a (shugoshin 2A)
- Sgo2b (shugoshin 2B)
- Sycp3 (synaptonemal complex protein 3)

GO term: sister chromatid cohesion
The cell cycle process in which the sister chromatids of a replicated chromosome become tethered to each other.
Identifier: GO:0007062
Synonyms: cohesion-mediated DNA tethering
Parent terms: is a cell cycle process; is a chromosome organization
Child terms with annotated genes: mitotic sister chromatid cohesion (21); establishment of sister chromatid cohesion (4); maintenance of sister chromatid cohesion (4); meiotic sister chromatid cohesion (16); centromeric sister chromatid cohesion (10)
